ZNF880 (zinc finger protein 880)
Homo sapiens, ChEA3 tissue library, fibroblast

Content: genes co-expressed with the factor in samples of this tissue

Co-expressed genes (300):
SEC22B SKP1 SAR1A NDUFV2P1 CSNK1A1 CHP1 TMEM35B PPP1CB C6orf62 CAPZA1 PTRHD1 MIER1 LSM12 RP11-113D6.10 CAMK2D SPCS1 TMBIM4 CYP2B7P CACUL1 NDUFB3 SFTPB COX16 GALR1 MMADHC CHURC1-FNTB
SRP14 RP11-611O2.3 SCFD1 MISO1 TSPYL1 SUMO1 SS18L2 TMEM263 SRPRB NDUFAF4 TOR1AIP2 IFT25 SLC30A2 TLK1 RP11-572P18.1 RP11-196I18.3 ZNF442 RAP2B IAH1 RBIS TCEAL1 MORF4L1 PPCS WDR93 TRA2A
UNC13C CAPZA2 PIP4K2A CCDC158 TBL1XR1 DNAJC3 ARF6 FAM114A1 ZNG1F TMEM14C BICC1 NXNL2 TRAPPC3L PPP2R5C RNFT1 AC010886.2 FTLP3 GGT6 RBMS3 ZNG1A TXNDC9 ZNF677 HSCB PAFAH1B2 GGPS1
EIF2S3 LAMTOR3 AP002962.1 DMBT1L1 WASHC3 CNEP1R1 PHACTR2 PTBP2 LYL1 RP11-288E14.2 PSMA4 DPY30 AMD1P4 DPYSL2 DNAAF6 SLC39A11 RSPH10B2 CIBAR1 STRC C1orf56 CMC1 SMIM11B NUDT19 ZFX TMEM14A
TMEM33 PINLYP CLEC7A MAPK1IP1L RP11-515E23.1 UBE2B TASL MRPL36 PTEN GLRXP3 FTL GLTP SHISAL2A LY9 CA6 ZNG1B BNIP3L CYP46A1 EIF4E MRPL32 MED6 CIROZ PRDM5 SCML4 WDR17
RSPH10B FAM186A NDUFA5 CTTN COX14 RP11-749H20.3 TXNL1 NDUFC1 SDHD FRG1HP BET1 MOB1A SMIM26 NDUFS4 TERB1 TMPRSS2 PRDX3 THAP6 RO60 LYPLAL1 CDC37L1 COPS4 MORN2 PTPN7 ZKSCAN3
APIP LY96 RP11-362F19.2 RGS13 MDS2 G6PC1 MRPL22 SPCS2 SAR1B SSBP1 XX-CR54.1 RP11-500M8.7 MRPS33 RP11-307A17.2 MYL12B CLEC4C RP1L1 RP11-234B24.6 PSMA5 DCUN1D1 CDKL3 ATP5F1C PDHB PSMA3 TAF9
RAB33B RARS2 HRH4 ARID5B SIDT1 OSTC MRPS18C CAGE1 GTF2B CYP20A1 MED11 MTPAP PRR19 CTD-2311M21.2 CDK7 NOS2P3 TMEM128 PDXDC2P N4BP2L2 DRAXIN SYNE4 RPL15 NDUFV2 SRSF6 NAA20
SERF1B GABRG3 COPS8 COMMD3-BMI1 ZNF286A KRABD4 TMEM126B ARHGAP42P4 Z97634.3 UBE2Q2P2 PSMA2 GLRX PAN3 PSMG2 MDH1 UBE4A AL365202.1 DUSP11 NECAB1 SEPTIN7 NDUFB4 STXBP3 LSM1 TSGA13 FCRL1
TCEAL8 CHURC1 PCDHGA8 RASSF6 GTF3C6 MED15P9 ING3 PEX2 SLC4A5 METTL5 RP11-231P20.2 EIF4EP2 TMEM134 ZNF737 PSMG4 DRC7 TANK CDC26 SPAG16 PPA2 COPS5 PTS ATP6V1G1 STRN3 PNPLA1
LCMT1 ZNF529 GMFG COA3 OTUD6A CWC27 ARHGAP15 LIN7C RP11-9D8.1 NBDY ANXA2P1 TMEM60 ZNF583 ZNHIT3 PRXL2C MGST1 PIGBOS1 AGXT IL2RA CRBN C1GALT1C1 TMEM68 MTRES1 SYPL1 SDCBP
THYN1 DEDD EEF1A1P26 ZC3H11B ARSG IARS2P1 LILRA6 EMC4 CARF CFAP221 MRPL39 ZNF568 INSL6 MRPS17P1 RP5-1000K24.2 RP11-484L7.2 ZSWIM7 TOMM5 CABP4 PBOV1 C6orf163 ANKLE1 OR4A14P PRSS40A LINC02898
